Organism: Canis lupus familiaris
Source: Gene Ontology annotations
Aspect: biological process
Evidence codes: IEA electronic annotation

Genes annotated directly (1):
- LHX1 (LIM homeobox 1): involved in, IEA

GO term: oviduct epithelium development
The progression of the oviduct epithelium over time from its initial formation to the mature structure. An oviduct is a tube through which an ova passes from the ovary to the uterus, or from the ovary to the outside of the organism. The oviduct epithelium is the specialized epithelium that lines the oviduct.
Identifier: GO:0035846
Parent terms: is a developmental process involved in reproduction; is a epithelium development; part of oviduct development
Child terms with annotated genes: uterine epithelium development (1)
